Set: Ruminal_fluid
Species: Homo sapiens
Database: Enrichr library Jensen TISSUES
Set type: genes or proteins expressed in a tissue or cell type
Resource: http://tissues.jensenlab.org/

Genes (13):
AMY2A, CDIP1, HTRA2, IZUMO1R, LRPPRC, MGAM, NAA30, PDE4D, RAB3D, RAD51B, TAFAZZIN, VSIR, XK
